Cyanotic congenital heart disease
Homo sapiens, DisGeNET, all sources

UMLS: C0265808
Class: Disease or Syndrome

Score below 0.1, mostly text-mined (14):
EPO, SDHD, VEGFA, AKT1, ALDH2, PTK2B, GATA6, HIF1A, ITGB3, SELP, TNF, MIR182, TRAP, RN7SL263P
